Body Mass Index
Homo sapiens, Enrichr library PhenGenI Association 2021

Set type: genes mapped to variants associated with a trait
Resource: https://www.ncbi.nlm.nih.gov/gap/phegeni

Genes (1970):
NKX2-6, OR4S1, SENP6, SGCG, ALK, RPL24P9, SYNPR, UBE3C, ADARB2, TAFA4, KLHL31, RPL21P80, RPS10-NUDT3, SLC25A5P5, OSBPL9P1, METTL8, SKAP1, KDM2B, ABLIM1, LOC101927460, TDRD15, ARHGAP26, UBE2QL1, MYO1B, ACKR3,
MFAP2, TMEM18, OR7E5P, SIX2, SMAD7, CTH, CACNA1D, RPTOR, DDC, MIR615, DOCK1, LYZL1, RPS5P5, MARK2P5, PBRM1, DYM, GALC, CMIP, KIRREL3-AS3, PPP2R2A, CCDC91, PCDHAC2, GRHL1, RPL7AP40, LINC00639,
RPL6P5, FAIM2, AP3D1, RPS3AP44, IFNGR1, AKR1C6P, SOX9, NDUFS5P2, ASCC3, MIR4801, HNRNPA1P64, MSC, LOC101929660, NUP58P1, ALDH2, MTND2P30, KLHL32, PROX1-AS1, HNRNPA1P56, FAM169BP, ZNF804B, PGBD4P8, RGS7, RAB3GAP1, OSTF1,
LMX1B, STPG2, HLX, OPCML, TNFAIP8, GNAI1, VENTXP2, IL26, CELSR2, RPL28P3, LPP-AS2, TEAD4, LINC01215, MYO15B, ZBTB10, CWC15, OR8V1P, CCT7P2, MIR548F2, CORO7-PAM16, RPS16P3, HOXA11-AS, SFMBT1, ZNF648, PTER,
DIO3OS, SPTLC1P2, CBLN1, FLT3, UBE2WP1, PAX2, C12orf42, SLC25A5P2, PTPRO, CSMD1, B3GNT7, RPL6P22, BTNL2, DMAC1, MMS22L, ZBTB43, CYB5AP5, LINC00703, SUFU, EIF4A2P1, C2CD4B, LOC101929415, SLC36A2, COBLL1, THAP12P9,
CDIN1, SLC26A4, CALCR, MRPL33, PPP2R3A, MIR1538, PSMA7P1, RAB27B, TCTN1, ANKRD7, NBAS, BCL3, MTND4P25, OR7K1P, CREB5, L3MBTL3, KRT18P54, RNU6ATAC2P, TNNI3K, MAFB, HACE1, PCDHA1, RPL18P7, VEZF1P1, ZBTB8OSP2,
ABHD12B, RPGRIP1L, MTCH2, RSPO3, MIR4759, UBE2D3P4, RPL31P31, AGMO, LINC00547, FBLN5, TRV-CAC6-1, RPL10AP3, OSBPL5, PTMAP5, HMGA1, MTFR2, NT5C2, RGS6, NPAS3, LINC00593, LINC00330, SLC22A4, OR10AF1P, LINC01549, C10orf143,
FRMD6-AS2, SMCHD1, DCLK2, UBE2E2-DT, FBXO8, AHCYP3, MFAP3, HSPH1, AHCYP2, LINC00310, GORAB, TMTC2, SUMO2P2, SEC11C, MIR4311, OR2Y1, GPX1P2, INKA2, SLC25A36, OR5W2, LINC00520, ITPK1, CLEC14A, PUS7, SPEF1,
CREB1, PRSS23, LOC101060400, ARHGEF33, CNTNAP5, ZNF12, PCSK1, NRXN3, C6orf118, PPP1R3B, TAF4B, TMEM114, LINC00904, MIR548AQ, SIGLECL1, PLEKHA5, ERI3-IT1, ADCY9, KCNQ1, SEMA5A, ONECUT1, MIR3924, NUP93, PCDHA2, TAF11,
PDGFC, EEF1A1P37, RBFOX3, SLC25A37, BTBD7P2, TOP2A, PPP2R2C, NRBP1, C4orf17, MAST2, ADAM19, RETREG1, LINC01134, PUS7P1, LINC02903, NCOR2, RNA5SP224, MIR196A1, OR5BE1P, CDH18, RNU7-20P, ITK, RPL12P4, AMER2, SPANXN4,
MAPK6P4, STC1, SPOCK1, RPL30P9, NPR3, TRIP11, RPS23P5, RPL31P39, MC4R, TSEN2P1, RBAKDN, DCST2, MRPL19, TMEM182, RPL23AP44, SPINK2, ANTXR2, ABCA12, HDDC2, NMTRL-TAA2-1, UQCC5, GDI2P2, LOC100507195, SDC2, TOB2P1,
TOMM22P6, GALNT16, KCNE2, ODF1, GPR176, MAIP1, FBXO15, ZNF655, RBFOX1, WDR64, GPRC5B, MIR6072, PLCB4, ATP10B, LOC101927216, ITGB6, RPL12P40, MIR4431, KCNH5, PDS5B, FAM13A, CDH13, ARSB, ZFHX3, PPP1R2C,
RPL21P17, TRR-TCG5-1, GRXCR1, SALL4P5, ATL2, SNX10, SOCS5P5, PCDHA10, PPM1AP1, ZFYVE9P1, C10orf90, EXT1, RPL29P13, NRG2, FTLP19, TRIM42, SNED1, MIR297, RNA5SP87, RASSF6, SLC16A12, MAP3K1, AGAP1, AKIRIN2, LINC00473,
PLSCR2, LEMD2, CSNK1G2, OR5J7P, NMNAT3, HERPUD1, IL22, MIR29A, RPL23AP81, SEMA6C, OSBPL9P3, RPL13AP24, IGF2BP2, OR8J3, PRKCQ, TAFA1, ZNF965P, LINC02875, GDF5, RNA5SP450, MIR4300, APOOP5, LOC101927314, RNY5P4, CCN3,
RPS6KA3, GPR141, QRSL1P2, RPL3P12, GYG1P2, BEND7, SUCLG2P4, RPL37AP4, LINC00701, INO80E, RPL23AP12, COL25A1, LINC00861, NTRK2, CCAT1, RPH3A, YTHDF1P1, CERT1, ADAP2, SLC24A2, HDAC11, GOLGA8S, RPS29P9, OR8H3, RNA5SP73,
AGBL4, HIF1AN, MTMR7, TIFA, FLJ33534, HNRNPCP9, PEMT, MAPRE2, LINC00673, SYT4, MRPL50P1, LOC102723740, ANO2, RPSAP55, PDZRN4, DNAJA1P5, PATJ, PELI2, GTF3AP6, FHIT, DOK6, KCND3, RNF220, FNDC3B, LINC01512,
GSDMC, STK33, HLA-DQA2, NUP160, ALOX12P2, INHBA, PTBP2, B4GALNT3, MPHOSPH6, ASAP2, OTX2P1, FBXL17, MIR3936HG, RAD23B, GABPB2, HTR1A, LDLRAD4, KCNJ12, PITX2, LINC00706, HMGB3P23, KYNU, PLA2G4A, LOC101928227, SYNPR-AS1,
YWHAZ, MYL2, HMGB1P5, LOC101928731, GPC4, VPS53, OR8H2, MFNG, HNRNPA1P55, HMGXB4, ELL2, VIT, ADAM29, GRP, DTNA, AMBP, KCNT2, OR4C3, CASC15, RCAN2, ZFAT, BCCIP, SPATS2L, RNA5SP94, APOL5,
LINC01122, BAZ2B, MAF, LIPT2, HSPA9P1, CALM2P1, RPS7P5, PCDHA9, CSMD3, RPL7AP28, GSTA3, NRSN1, FENDRR, MBNL1, PCDHA13, SLC28A3, PURPL, RPL21P114, TSHZ2, MAGI2, PCDH9, OLIG3, MIR7515, LOC727896, DHX32,
IMMP1LP2, VPS50, LUZP6, SPRING1, NPC1, PEPD, PABPN1, IL15, NMU, NDUFS5P5, BOD1, LOC63930, LINC00989, RPSAP23, GPR155, MIR4686, TBX4, LOC101927354, EXOC5, UBA52P1, BCDIN3D, CYCSP39, MTCO3P1, PITRM1-AS1, DTWD2,
KRT8P5, DICER1, BCL6, CDCA4P1, PCMTD1, DAB1, FOXL1, HMGA2, TDRG1, MRPS11P1, LINC01554, AK3, POLD2P1, HDAC9, OR5T1, ATXN2, LINC01243, LRRC1, KLF6, CDK6, HEY2, CLSTN2, SNORA70C, DEFB112, ZNF678,
HNRNPA3P8, TMPRSS2, LINC00261, LINC02817, COL4A3, ELFN2, RPS2P32, ASIC2, RPS26P10, CCND3, CA8, MIR4679-2, HSP90AA4P, TMEM97P2, TOX, LINC01249, PRDX1P1, TMED10, ENSAP1, RPS14P8, LINC00670, AKAP8P1, EDN1, AFG2A, ADISSP,
MIR548AD, RPL34P23, GTF3AP5, GRM8, OSR1, FBLN2, OR5BN2P, STARD13, HELZ, PSMA6P3, FRRS1L, MARK2P12, RABEP1, HSPA13, SOX5, HSPA9P2, ARF4P5, ZNF397, RPL6P18, CTNNA2, DCC, PSMC1P8, LOC101928392, BRAP, TCF7L2,
GRIK1, RPL35AP22, RPS12P24, CFAP57, MIR26B, MIR3666, PPFIBP1, PLPP3, SLC8A1, MAP2K3, OR5I1, HSPA8P12, LETR1, RPS28P7, CYCSP55, FRK, PDXDC1, MYO10, PSD3, GCK, RNA5SP272, MIR2054, RNA5SP109, PTPRD, NFE2L1,
RBM6, RNA5SP231, FDPSP1, SERPINA3, NCMAP, ADAMTS6, NIPA2P5, LRBA, MAP1LC3B2, SEPHS1, HLA-DRA, BDNF, MRPS33P4, UBA52P6, MACROD1, AGBL1, COX5BP2, PDCL3, KCND2, ADPGK-AS1, TXNP2, BPESC1, RPL21P45, PKP1, GNAT2,
RPL17P33, PTCHD3, PCDHA8, RNASEH1P3, AKTIP, COX6A1P1, OR5M11, CYLC2, IMPDH1P4, PCAT1, STAG1, ST18, LINC00485, ANXA1, CLVS2, ANKS1B, RPSAP12, NCAM1, LINC00917, ABLIM2, OR5W1P, MIR4304, AKAP6, NUCKS1, LINC00598,
MIGA2, CD47, ADH7, GPR139, ZC3H4, RPL36AP40, RPL11P2, TMEM100, LOC102724541, ADAMTSL3, CXCL5, RELL1, TNIP3, POU5F1P2, HNRNPA1P57, PCDHAC1, STAM2, ZBTB38, BRI3BP, WNT7B, CLHC1, ERP29P1, DDX42, RPSAP35, STIM1,
CCK, MIR4316, SDHCP1, LINC00368, COL16A1, NT5DC2, MRPS36P1, BANF2, DPF3, TUBB6P1, MGAT1, APOB, MACROD2, LOC101927874, NASPP1, LINC00970, TNFRSF19, POLD3, IGK, C19orf12, PCDHA12, ABLIM3, RPS3AP49, PDYN, CYCSP3,
RGS8, DPYSL5, TAFA2, MPP7, NUDT15P1, CCDC92, AKAP19, EEF1A1P14, STRBP, MIR612, ATAD5, MIR4329, ENPP2, SLC66A1LP, MYBPC2, MTND5P17, SLC22A17, CEBPA-DT, TUBAP1, NAV3, VN2R20P, FPR3, SLC30A3, PTCH1, TAC1,
PLA2G2F, REST, LAMA1, GGNBP2, SLC25A5P4, CLIP1, DENND1A, RPL21P117, MTHFD1L, QRICH2, RNA5SP455, THAP12P7, RPS27P22, ACAP2, ETV5, RNA5SP291, OR10AH1P, RPL15P2, SGK1, HIGD1AP6, THSD7B, TBX15, LPIN2, EIF3F, HS3ST4,
TOMM22P4, SNRPEP3, RPLP0P9, NPM1P6, LOC101928114, SNX2P2, LOC100507443, LOC101928964, REG3A, KCNJ6, EVA1A, LOC643542, KCNA4, RPL36AP35, SH3PXD2B, CDH4, AIMP1P2, TRI-AAT5-4, INSR, SMCP, BPIFB5P, SLC32A1, HOXC5, ATPSCKMT, CNOT9,
FAM20B, C2CD2, TMEM161B, ST13P11, TTLL4, ZNF646P1, NXPE2, RNF6, GIMD1, MX1, UBE2R2, RPS15AP22, EBF2, TNRC6B, KAT8, EPB41L4B, RPA2P2, LTBP1, DGCR5, PCDHA7, CYCSP14, EVC, CMYA5, POU2AF2, ZNF532,
ZWINT, RPL7AP32, CIR1P2, RPS15AP15, BARX1, PRRX1, FPGT-TNNI3K, RIMKLBP2, SLC9B1P2, NPM1P11, LINC01550, OR5F2P, SNORD123, LOC399886, RPS23P3, EFR3B, RPL28P4, MON1A, THBS1, RPS26P45, EEF1A1P22, ELP3, RPSAP37, HERC2P6, G6PC2,
GIPR, PPP1R37, GRID1, PSMC1P1, GPR12, SHISA9, KCNG3, PLCD4, SMC5, PTPRG, RPL9P19, TENM4, RPS3AP50, KRT8P1, IBTKP1, BBX, BACE2, OR4C15, NID2, LINC00907, TRAF3, ITGB3, MIR924HG, OR4K4P, MIR3686,
RPS20P26, ROPN1L, TRK-TTT15-1, MALAT1, LRP8, CASC17, ELMO1, HNF4G, PCDHA4, CCDC54, MAP2K5, ACSS3, NPBWR2, CLDN10, VWC2, XXYLT1, PPP1CB, KCNH1, ZNF664-FAM101A, ZNF664, ANAPC13, CCDC171, ADRA1A, ELL2P3, HMGCR, CASC9,
TAFA5, BDNF-AS, SYNE3, EDARADD, RFLNA, TMTC1, MIR8063, LOC102800447, FAR2, LOC101929710, SPAG16, LOC101927736, HTR3D, KIF1B, MIPEP, FAF1, P2RY2, ENTR1P1, PLXNC1, LINC00466, FLJ31662, MGC27345, UBE2U, CALCRL, PGBD4P4,
LOC101928509, MRAS, CYB5B, PIP5K1B, MIR1255B1, RPL24P7, FOS, SSU72L6, HOMER2, CCNJL, VIL1, ZBTB7B, NPAP1, DUBR, DNAJC27, ENTREP2, RPL24P2, FLJ45079, KRT74, MYL4, SFMBT2, DLGAP1-AS5, LOC729224, AXIN1, RPS17P15,
OTUD4, RALYL, SLC35F4, RPS18P10, TRE-TTC2-1, MTCO1P2, LOC157273, NCBP3, TOMM40, FHL2, FBXW2, PISRT1, DELEC1, C5orf15, RNA5SP173, GAPDHP68, SEPHS2P1, IGHMBP2, GABRB2, KCTD8, OXR1, INTS7, SGCZ, MPZ, ATP2B1,
IRS2, OR5AS1, EEF1GP8, HMGN2P28, LINC01018, YIPF7, TBC1D32, EIF2S2P7, USP37, RPSAP48, RPL7P2, DNAH10, EMC8, GCKR, RPS7P7, FGF12, NEURL1B, PHF21B, CBLN2, ITGBL1, FSHB, HHIP, TLE1, HOXC12, RPL13AP15,
PAX6-AS1, FTH1P5, METTL21A, NRG3, NCK2, PPIAP17, CDH5, SOX11, ACAN, YIPF5, RPL23AP15, LRATD1, DOK5, POMC, EPGN, CXCL1, RAP1B, RPL35AP28, LOC101927619, MRPL2P1, RIN2, SF3B4, GLIS3, LOC102724068, FAM181B,
LOC728755, SUZ12, HOXA11, ANKS1A, TSEN2, PPIHP2, PMFBP1, OR4K2, NFE2L3P1, DYNLRB2, RANP7, RHBDL2, FAT4, LOC101927389, PA2G4P2, RPL5P22, MEF2C, RPS23P4, OR8I2, POC5, VDAC1P11, OR5T2, SCAND3, LIPC, ITIH4,
TPT1P13, GZF1, MB21D2, MIS18A, FOXO3, OR5M5P, RPRM, MDFIC, CACNA2D1, CNTNAP2, NPM1P42, RPS6P4, LINC00424, PLA2G2D, SMAD6, EVC2, CASC20, WNT4, LSM6P1, MGAT5, ENPP3, CDCA7, CDC50B, TRIM9, NALF1,
MAGEA13P, KCTD15, RPL23P5, SBK1, RNF223, MIR4432, DHH, ST13P20, WNK1, ASB4, SUGCT, MTND2P8, MAD2L2, NFIA, MPHOSPH9, NUDT7, MEGF11, TUFM, ALCAM, SRPK2, RNF217-AS1, PDZD2, VEGFA, AGBL1-AS1, LINC01933,
MEG9, MADD, SH2B1, CST5, RNA5SP133, LINC00615, LARGE1, RPL29P27, CHD1, NTNG1, MIR3164, AAGAB, RPL27AP8, SLC25A5P9, PGBD3P1, DNMT3A, ADAMTS3, KIF2A, NOL4, LINC02915, USP34, TMEM132B, ITIH1, MARK1, ARHGAP40,
RIC3, CASC18, KCNK3, HDGFL1, OR2W5, MOV10, EFL1, LOC102724420, ADGRE4P, ADCY3, SNRPN, CUX2, RPS7P9, CST2, BSX, MARK2P9, LOC101927661, TRIB1, TNFSF10, FAM135B, GAD2, HMGN2P32, RPL7AP56, MIR9-2HG, EHBP1,
ITPR2, MIR4418, SCFD2, EEF1A1P8, TSEN15, DUSP4, DTX2P1-UPK3BP1-PMS2P11, THEMIS3P, KRT18P51, GYPA, PLCH1, CDC7, SNX7, SLC24A4, SLC25A5P3, CACNA1E, VSTM2A, PLXNA4, FLJ46284, PLXND1, BCL2, HSPE1P16, KRT18P33, COL6A5, TNFRSF1B,
ZKSCAN4, RAP1BP2, KCNJ11, HIVEP1, RPL5P19, KLF13, KLC1, RPS9P3, ZNF536, MIR1289-2, HIP1, ZNF257, RMC1, DIS3L, LINC00470, HHAT, AASDHPPT, KCTD19, HMGN2P13, ANO5, TNFSF18, RBMXP1, ANKRD50, SMARCA2, BACH1,
KIF21A, SCARB2, ITGAX, RPL3P3, SPACA1, CBX3P1, PAX5, BTF3P7, IFNG, RYR2, AURKC, NFIX, ADRA2A, CRISPLD1, SEMA5B, TRPS1, PRKCQ-AS1, P2RY1, CNTN3, HNRNPA1P13, RPL15P16, CTBP2, RPL7AP57, MNAT1, NKAIN2,
ITGB8, TAL1, TEAD1, DMD, FUBP1, SUCNR1, NUTM2F, ADAMTS18, TENT2, OR5AQ1P, ERAP2, SERPINH1, GBX2, SETP6, LOC102723421, ALKAL2, TMEM225B, SH3GLB2, CRY2, COL4A4, IMMP2L, JAKMIP2, HLA-DRB9, KCNE4, HNRNPA1P58,
IPO9-AS1, ATXN7, EEF1A1P11, CORO7, OR7E33P, LINC00474, CNKSR2, LINC01254, MLIP, CCT5-2P, RNA5SP56, PIK3C2G, FTO, RPL31P12, ATG12P2, KCNG4, ACTR6P1, SRRM1P1, GOT2P1, CEP295, CRB2, MIR5702, SEMA6D, GRAMD2B, NFKB1,
SCARNA27, ASB3, IGF2BP3, CDH23, KLF9, SINHCAFP2, KRT71, FAS-AS1, OR7E94P, FGFR4, ZBTB7C, MEIS2, ARAP1, ASTN2, SMAD3, MTHFD2L, EIF3EP3, COX6CP5, QPCTL, CPVL, NSD1, SPTSSB, RNY5, PCED1CP, FAM120AOS,
DENND4C, CNTN5, PFDN4, BMAL1, INSYN1, HMHB1, MIR548AV, ARB2A, HMGB1P21, CYP24A1, PAX7, RND3, FMN2, CWC22, CCNH, ZNF316, BMP1, DNAJB4, NDST4, MCTP1, LPIN3, AKR1B1P6, ZNRF3, POFUT3, VIRMA,
RASA2, RNU7-74P, LOC101927351, TERF1P3, BAZ1B, IP6K3, LINC02914, MTHFD2P4, UBE2CP4, STAG3L4, TRAPPC2P2, RPL7P59, CNDP2, RPL36P1, LOC101928563, NAV1, ZNF423, HNRNPA1P4, OR4C14P, RNA5SP30, LINGO2, LOC284294, CMC1, MTOR, TGFB2,
ZNF101, KDM4C, NLRC3, PABPC1P11, DAB2, CCDC3, FGD4, MICA, LINC01247, MRPS35P1, LOC101929615, RPL32P19, ZDBF2, AJAP1, HMGB1P18, SMIM23, SLC2A2, PLCZ1, OR5J2, IL5RA, RPL34P26, LOC102724353, LIN28B-AS1, ATP13A2, GTSCR1,
LOC101929398, MARCHF6, RNU7-65P, SLC31A1P1, NUFIP2, PLCG1, ARL15, HOXB6, GUCY1A2, ME3, OSBPL10, TRMT5, VWA8, EFEMP1, IGF1R, ARL2BPP4, RPL35AP15, CAST, LRRC7, CRADD, EIF3H, MIR1265, FTH1P3, RNA5SP484, RPS3AP46,
EIF2AK4, RPL35AP27, KSR2, PSME2P1, FAM180A, RPS17P2, IMPDH1P7, HMGB1P22, ERCC4, SLX4IP, HAUS4P1, RNA5SP428, RPS3AP23, VGLL3, LY86-AS1, SYN2, FOXN3, ASCL2, ZNF208, HMGN2P37, GALNTL6, SCHLAP1, HOXB-AS3, KCNIP4, WIPF1,
PRKN, MTIF3, MARCHF5, ZNF142, EIF3IP1, HS6ST3, DOCK4, FAM120A, CACHD1, MIR4458HG, NPM1P47, TENT5A, KRT18P24, OR13F1, CPNE4, LINC01600, TACC2, VRK2, SLC35B3, KLHL29, ADAMTS9-AS2, FRAS1, NPM1P48, RNU7-34P, DIPK1C,
MTRR, RREB1, GNPATP, LINC03041, RPS15P8, RPL15P3, ADAMTS17, CEP63, MIR124-2HG, DUSP10, DBF4P2, PPBP, HSPA8P10, PABPC3, MIR5580, HSD17B12, BRINP3, SLC24A5, ABCC4, TMEM117, PAFAH1B1P2, LOC101927012, CASP3P1, STPG4, TLK1,
RPS8P8, LINC00707, KALRN, BMP6, YKT6, PTPRU, PIGL, SPAAR, RAB28, TLE3, SERF1AP1, PTMAP8, METTL4, ANO3, B3GALT1, ASS1P14, BFSP2, GRB10, SVIL, ATP5MGP4, ZNF90P3, PCAT5, HSPD1P22, TMEM161B-DT, HNRNPA3P5,
MANCR, SUGP1, POLR1F, APBB2, RFTN1, RASSF8, OR4A6P, GP2, BFSP2-AS1, RFT1, PCDHA6, LMO1, GFRA2, LINC01121, ZCCHC8, GPC3, NR3C1P1, TFAP2B, CADM2, SMIM21, TMEM252, RFX7, WWOX, RPSAP64, NBEA,
RPS15AP20, LSP1P3, SLBP, MIR302F, SEC16B, THAP12P2, CABLES1, HMGB1P46, CAMK2N1, FLI1, CAHM, FADS1, SLC26A3, RPL7P40, PLD1, BMP2, IFITM9P, LOC101929028, H3-4, IFITM8P, CETP, RABGAP1L, CENPC, LOC102723436, RPS26P51,
GMDS, QKI, ISM1, PPL, PCDHA3, GNB1, SALL4P6, SILC1, AGRN, TMEM229A, TIMP3, STK36, DNM3, COL4A2, PLUT, DGKG, SOS1, LOC101927592, RNA5SP112, SLC16A7, RPL9P28, JPH3, BTBD7, ARHGEF3, MIR548AZ,
CPEB4, C1orf94, CREG1, AGBL2, H2BC9, ATP2A1, SV2A, XYLT1, EIF4BP4, PPM1A, H2BC7, PCBP2P3, RPLP0P3, RORB, RPL21P36, POLK, FRS2, UFD1, GABPB1, SCTR, LPP, FGF9, MYO1F, TRA2B, STAU2,
SUMO2P5, LINC00558, RPL10AP2, LCORL, CPNE8, GRIK2, RN7SKP10, HNRNPA1P51, MORN2, RNU6-14P, RPL7AP23, PCDH8P1, GBE1, ISX, FIGN, HNRNPA1P67, RALGPS1, PGPEP1, CLIC4P1, SSBP3, SEC14L5, TFAP2D, HAS3, KIAA2012, MTMR11,
AK5, ZC3H11B, MIR4293, RHBG, NAALADL2, LRFN2, RPL29P8, AKAP13, RNF152, DOCK11, ILRUN, LOC654841, TRIM66, STARP1, ZBTB35, ZNF599, TNKS, SLC30A8, LOC646736, FERD3L, RNA5SP279, CYP27A1, RASGEF1B, ELAVL4, NOS1AP,
RAB3GAP2, TRDN, ABRA, SPTLC3, LINC00417, KRT8P21, ATG4C, LOC101927235, FGF2, RNU7-2P, H3C8, LINC01111, BRINP2, OR5J1P, FAM32DP, RPSAP20, EFCAB10, IGSF11, PLAG1, SLC44A1, NUDT3, OR10AK1P, CCNE1, CA10, MTCO2P3,
GRM7, UBL5P1, TBC1D21, CEP162, ASB18, SWI5, FBN1, RIT2, PCNX2, GNA12, RPS4XP20, UBBP1, MEX3B, OSBPL9, SIGLEC24P, SFXN2, SLC7A10, STXBP4, PGAM1P2, FABP5P10, NDFIP1, AACS, MAML3, ATF1P1, GALNT10,
UQCRHP4, OR2B11, SCART1, PRKG2, HOXC4, CYCSP42, CCDC66, DCDC2C, RPS6P24, SULF1, KLF14, MCTP2, OR5BN1P, FAM120A2P, MMD, C5orf67, CTAGE16P, PTPN2, ADAMTS2, HLA-DRB5, PPIAP14, TP73, GPR61, MIR552, ERO1B,
BPIFB9P, ARL6IP1P3, DDB2, FER, NCR3LG1, MYEOV, ABCC13, TPD52L1, RPL26P5, RNA5SP198, CXXC5, HIBCH, KCNC1, PYDC2, LOC102723568, PSME2P5, LOC101929563, VEGFC, CTNND2, SUCLA2, PCSK5, TMEM178B, LRRTM1, DOT1L, RPL3P9,
SLC38A6, CISD1P1, KLF3P2, RPL27AP6, ADAM28, ZNF516, NMS, MTND4P3, CPS1, C16orf82, PRMT7, SERBP1, TCF20, REEP3, COL11A1, KLF12, CNTN4, TRAM1L1, AKR1B10P2, MAB21L4, ARL4C, LIN28B, ETS1, SCAND1, FLRT2,
LOC102724934, CDKAL1, PALM2AKAP2, DMXL2, LRP1B, SPATA33, RPL18P8, MTNR1B, DDO, EEF1A1P35, PRKD1, LPL, EPHB1, NCOA6, PARP1P1, SLC35D2, DLEU7, MIR5579, LINC00159, ADARB1, PRKG1, PRDX4P1, SIK3, EREG, OR4K13,
ADGRG6, OR5T3, RPL9P21, CRYL1, NCOR1P3, CFAP53P1, DGKI, SLC35F1, LRATD2, CCDST, NYAP2, RNA5SP76, RPL26P20, APOC1, LOXL1, MAVS, HOXC13, PCDHA11, THSD7A, SMOC1, RPL7P20, RPL5P7, PPARG, OR8J2, RANP6,
ISCA1P1, MIR1302-4, LAMA2, COX6CP6, PCDH7, KAZN, JKAMPP1, BORA, SSPN, PSD2, SYT1, PA2G4P5, PRR16, TRAFD1, MATN1, GADL1, GK2, ENTPD4, LDHBP3, ADIPOR1P2, SCAMP4, SH2D4B, GPC5-AS1, PLXDC2, SMC2,
EPAS1, CEP170P1, CCND1, TMCC1, BLTP3A, ABL2, LY86, SNRPD2P1, NFU1P2, LINC01621, DIS3L2, GPC6, IFNLR1, BCAS3, ABCA1, HTR7, LINC00290, SMG6, MPDZ, ACACA, RIPK2, OR7H2P, RPL7P61, NRIP1, GPATCH2,
SAMSN1, RPL23AP52, SLC39A8, ITGAE, ADCY5, SLC39A11, WDR72, WARS2, RPS17P5, LINC00880, LDHAP3, RPL21P93, EIF2AP4, GALNT13, ANO4, PCAT4, CLMN, PKP4, MCM10, MAPRE1P2, LOC102723409, IGF1, SHISA6, PTPDC1, COPS8,
DPYD, CADM1, CXCL3, GAPDHP21, FLRT1, MIR3144, RNH1, RPL30P1, LINC01141, RRAGC, KLF3-AS1, LINC02089, DNAJA1P4, CDC14C, BCS1L, GAPDHP56, FBXW11, MANBA, SHQ1, RNF25, RYBP, RBM8B, MIR148A, FRMD6, GTF3AP4,
CHASERR, MCM6, WDR45B, MIR4297, RPL39P30, GRHL3, ZNF577, RBM47, OR10AG1, SNX29, LARGE-AS1, LOC101928694, CENPW, OR4A5, PCP4L1, DMRTA1, PCDHA5, CPSF2, OR8K4P, HMGN1P17, TRH-GTG1-9, CASC6, TRE-CTC12-1, NECAB2, CBLL1,
LOC101927430, NLGN4X, SEC63P2, RNA5SP337, SMC2-DT, PSMC1P12, ANKH, ADH5P2, CFAP20DC-AS1, FSTL4, SNX24, RPL36P14, ZNF385D, ZPR1, ZNF264, NELL1, PGBD4P6, COL6A1, LINC01495, ERAP1, TAS2R1, TRIM51, CDKL4, MCC, H2AC7,
AUTS2, TOPORSLP, IBTK, MAST4, TCN1, PSMA6, EYA2, JAZF1, MIR4778, ESRP1, MIR8056, PDE10A, TMEM212, LOC101928767, NCK1, PLEKHG5, HLA-S, KLF8P1, H3C4
